Organism: Canis lupus familiaris
Source: Gene Ontology annotations
Aspect: molecular function
Evidence codes: IBA biological aspect of ancestor; IEA electronic annotation

Genes annotated directly (2):
- GUK1: enables, IEA; IBA
- LRGUK: enables, IEA

GO term: GMP kinase activity
Catalysis of the reaction: ATP + GMP = ADP + GDP.
Identifier: GO:0004385
Parent terms: is a nucleoside monophosphate kinase activity
